Gene list: P2RY11 IDG GPCR ARCHS4 coexpression
Species: Homo sapiens
Database: Enrichr library ARCHS4 IDG Coexp
Set type: genes whose expression correlates most with the named gene across public RNA-seq samples
Resource: http://amp.pharm.mssm.edu/archs4

Genes (299):
CTSD, ENG, RAB7B, GPX1, CBX7, ZNF157, CH507-9B2.9, RP11-295K3.1, TYMP, PET100, METRNL, SERTAD1, PRPF40A, LAPTM5, TMUB1, GPR68, UBA52, FUCA1, MTND2P12, KIAA0930, CSTB, SYNGR2, TCIRG1, DGCR6, NENF,
GCC1, CENATAC, HAX1, ZNF688, NINJ1, NFKBIE, SLCO2B1, RP11-166B14.1, PTRH1, FEM1A, ING4, CD163, SIGLEC1, RPL28, RUNX3, BOLA2, RASSF5, TOR1A, EIF5AL1, KSR1, CD84, B3GNT4, RP4-583P15.15, TRAF3IP3, TMEM134,
CIMIP2A, PPAN-P2RY11, SLC15A3, RRP1, MGAT1, C5AR1, CAMK1, PPP1R2B, CLEC5A, SLAMF8, PSAP, RPL17-C18orf32, MSC, SDF2L1, SH3TC1, ATAD3C, LILRB4, TREM2, VSIG4, RP5-928E24.4, RAD9A, HM13, GATC, MRPL52, SLC25A32,
PPAN, RNASEK-C17orf49, TRMT2A, HMOX1, TYROBP, FHOD1, CH507-9B2.1, RHOQP3, RAD23A, NPL, MSR1, RRP7A, TICAM1, ZNF385A, C5orf63, BRICD5, LSM7, RSBN1L, SIGLEC9, SNAI3, DOT1L, GRN, CD163L1, CTD-3214H19.4, SRC,
LGALS9, LRFN3, KCNAB2, TAF10, EMILIN2, RPS28, CALHM2, ALOX5AP, FOLR2, RPL22, JMJD8, KRABD4, CCR5, COG8, TSPAN32, RPL5P29, FAM20C, DRC2, MXD3, SH3BP1, CHMP2A, FXR2, NEK8, PHYKPL, MBD3,
DCAF5, ACP5, NDUFS6, LSMEM2, MMACHC, VDAC1P8, CTSB, NPC2, POLD4, CD180, SLC4A1, DDTL, USF2, MAST1, PLTP, CAPG, WDR83, PUS1, RNASE1, TMEM223, NFKBID, CD4, CREG1, ITPK1, GP5,
RPL23A, FDX2, CSF2RA, CTSZ, MRPL11, RPL12P38, TNFRSF14, EIF3G, FAM78A, AHRR, CXCL16, SLC49A3, MSI1, RP11-574K11.31, AIF1, CTD-2192J16.22, PTCD1, SLC37A2, RP11-365F18.1, GPR84, IFI30, NRROS, AP1B1, HSCB, SPHK1,
ICOSLG, FPR3, GTPBP6, SNX8, CTC-479C5.12, SNX22, SPI1, CMKLR1, GRIN3B, EEPD1, LACC1, TFEB, AL928654.7, ADAP2, VMO1, FCGRT, MAFB, SNF8, RASAL1, PILRA, C1QA, SEMA6B, MAN2B1, SH2D7, RPL27,
TGFB1, ABHD17A, PLEKHO2, NFKBIB, SLC43A2, TMEM51, NUDCD2, CD14, UBXN11, GTF2IP11, RPL18A, SLC16A3, RPL32P3, ECI1, DPP7, FCER1G, CFAP251, PKD2L2, PRICKLE4, IL18BP, CTSL, PLD3, ADORA3, IRF5, NDUFAF3,
DUSP2, DNLZ, MYO9B, KCNK13, IL10RB, LILRB5, RP11-315D16.2, ABI3, CTU1, TOMM20L, GADD45GIP1, MARCHF9, PIK3R5, PI4K2A, NACA4P, LGMN, PLA2G7, FTL, PSENEN, FRMPD1, GLI1, NCLN, DNASE1, NDUFV3, MMP9,
MRPS12, RPL38, KCNN4, SAMD11, COL23A1, SMARCE1P2, PTGDR, TRPM2, RPL36, POLE4, RAET1E, HOXC9, RENBP, RPL32, RPLP1, LAIR1, STAB1, TNFRSF11A, UBE2J2, CTSA, MERTK, RP11-788M5.3, CD68, TWF2, ABHD12,
C3AR1, HTATSF1P1, RPAIN, AD000671.6, RNF222, CSF1R, LHFPL2, C1QC, PPM1M, C5AR2, CYBA, FERMT3, RPLP0P2, CCR1, ATP6V1C2, EME2, ADA2, CLCN7, ANAPC11, HSD17B1, RMND5B, RC3H2, DNASE2, CSNK1D
